Cyst
Homo sapiens, DisGeNET, all sources

UMLS: C0010709
Class: Disease or Syndrome

Score 0.3 or more (2):
- PKD1 (polycystin 1, transient receptor potential channel interacting)
- FLCN (folliculin)

Score 0.1 to 0.3 (1):
PKD2

Score below 0.1, mostly text-mined (218):
PRKD1, TP53, VEGFA, CEACAM5, MMP9, PKHD1, PRKCSH, MLC1, MUC5B, ANGPT2, AR, BRCA1, CACNA1B, CDC42, CFTR, CYP19A1, EGF, EPO, GLUD1, HSF1, IFNG, KRAS, MMP2, MT-CO1, PAX2,
PTEN, PTGS1, CCL5, TPI1, UGDH, H6PD, POSTN, EXOC5, KIF3A, DICER1, CRYL1, AFP, ALDH1A3, AMH, BIRC3, BIRC5, APRT, AQP1, ARSA, AVP, BCHE, BCL2, BMI1, VPS51, CA9,
CALB2, CAST, CASP3, CAV1, CD48, CDH8, CDKN1C, CDX2, CMD1B, CNTF, CLDN4, CLDN3, CLDN7, CRP, CST1, CTNNB1, CUX1, DAG1, EDN1, EPHA5, EPOR, ESR2, F2RL2, FBLN1, FGF7,
FGF10, FLT1, NR5A1, GAD1, GDNF, GFAP, GNAS, GPER1, GPT, HGF, HIF1A, HMMR, HOXA7, HOXD13, HSPA4, ICAM1, IFI27, IFNA1, IFNA13, IGHA1, IL2, IL4, IL5, CXCR2, IL10,
ITPR1, IVL, KRT6A, KRT13, KRT17, L1CAM, LAMA2, LAMA3, LAMB1, LGALS4, EPCAM, MCF2, MCL1, MFAP1, MMP1, MMP7, MMP13, MT-CYB, MT-ND1, MXI1, MYO5B, NT5E, OCRL, TNFRSF11B, PAK1,
PAK2, PCOS1, PECAM1, PGF, PGR, ABCB1, PLXNA2, PRKCI, PSMD9, PTCH1, PTGER2, PTH, RAG2, REN, RET, S100B, SCT, CCL11, SDHC, SELE, SFTPC, SLC9A1, SLC9A3, SLC12A2, SLC16A1,
SST, CNTN2, HNF1B, TERT, TFF2, TGFB1, TNF, TNS1, TSC1, TSC2, TULP3, VCAM1, VDAC1, VEGFC, VIL1, VIM, XBP1, PAX8, SEMA7A, RNASET2, BECN1, ADGRG1, HS6ST1, ATG5, MAGI2,
WDR1, MVP, PDCD6IP, AKAP9, ABI2, SPAG11B, ZNRD2, DCTN6, PGRMC1, CORO1A, ARL6IP1, SMUG1, MCAT, PSMC3IP, TMED7, RNF43, RMND1, ANO1, POMGNT1, KIZ, PARD3, VANGL2, PRDM14, FKRP, MCPH1,
PTGES2, DNAJC5, MINDY4, HS6ST2, MTDH, NLRP3, SLC9B2, ACTRT1, DAB2IP, LAMA1, TICAM2, MIR192, MIR223, SPAG11A, SNORA1, TMED7-TICAM2, H3P23, H3P47
